Organism: Homo sapiens
Source: Enrichr library OMIM Disease
Set type: genes associated with a disease
Resource: http://www.omim.org/downloads

Genes (23):
STQTL11, STQTL6, STQTL5, STQTL2, LHX4, STQTL12, STQTL13, STQTL1, STQTL8, MRSS, STQTL4, STQTL14, STQTL10, GHR, STQTL16, GHSR, STQTL17, HMGA2, GH1, STQTL7, SHOX, STQTL15, STQTL3

Gene set: stature
